Organism: Xenopus tropicalis
Source: Alliance of Genome Resources disease annotations
Evidence codes: IEA electronic annotation

Associated genes (2):
- mhc2-daa (major histocompatibility complex, class II, DA alpha): implicated via orthology, IEA based on HLA-DQA1 (Hsa)
- mhc2-dab (major histocompatibility complex, class II, DA beta): implicated via orthology, IEA based on HLA-DQB1 (Hsa), HLA-DRB1 (Hsa)

Disease: autoimmune polyendocrine syndrome type 2
An autoimmune polyendocrine syndrome that is characterized by abnormal functioning of the immune system that causes auto-reactivity against endocrine organs. It is more heterogeneous and has not been linked to one gene.
Identifier: DOID:0050168
Synonyms: APS2; autoimmune polyendocrine syndrome type II; autoimmune polyglandular syndrome type II; multiple endocrine deficiency syndrome, type 2; polyglandular autoimmune syndrome, type 2; polyglandular deficiency syndrome, type 2
Parent terms: is a autoimmune polyendocrine syndrome
